# NONHSAG002891

Organism: Homo sapiens
Source: miEAA, NPInter mature

microRNAs (9):
- hsa-miR-130a-3p
- hsa-miR-130b-3p
- hsa-miR-142-3p
- hsa-miR-301a-3p
- hsa-miR-301b-3p
- hsa-miR-3666
- hsa-miR-4295
- hsa-miR-454-3p
- hsa-miR-493-5p
